Organism: Homo sapiens
Source: Enrichr library Rare Diseases AutoRIF Gene Lists
Set type: genes associated with a disease
Resource: https://amp.pharm.mssm.edu/geneshot/

Genes (9):
BSG, DAG1, DMD, NOS1, SGCA, SGCB, SGCD, SGCG, SSPN

Gene list: Beta-sarcoglycanopathy
